obsolete peptidyl-pyrromethane cofactor linkage
Candida parapsilosis CDC317, Gene Ontology annotations

OBSOLETE. The covalent binding of a pyrromethane (dipyrrin) cofactor to protein via the sulfur atom of cysteine forming dipyrrolylmethanemethyl-L-cysteine.

Identifier: GO:0018160
Synonyms: peptidyl-pyrromethane cofactor linkage via dipyrrolylmethanemethyl-L-cysteine
Aspect: biological process
Evidence codes: IEA electronic annotation

Genes annotated directly (1):
- HEM3 (hydroxymethylbilane synthase): acts upstream of or within, IEA
